Organism: Homo sapiens
Source: Enrichr library Jensen COMPARTMENTS
Set type: proteins located in a subcellular compartment
Resource: http://compartments.jensenlab.org/

Genes (22):
NT5M, CCDC88A, HSPG2, AVPR2, RNF123, IARS1, ALDH7A1, FURIN, FXYD1, SYNGR2, TRS-AGA2, PAX7, ASIC2, CCDC88B, LECT2, LAMP5, NPS, CCDC88C, CHL1, PAX6, CNMD, DLK1

Gene set: Sensory dendrite
